# SRRM2

Organism: Homo sapiens
Source: miEAA, NPInter mature

microRNAs (191):
hsa-miR-326 hsa-miR-133b hsa-miR-142-3p hsa-miR-301a-3p hsa-miR-5590-3p hsa-miR-1913 hsa-miR-28-3p hsa-miR-186-3p hsa-miR-296-3p hsa-miR-455-3p hsa-miR-520a-5p hsa-miR-372-3p hsa-miR-4271 hsa-miR-760 hsa-miR-670-5p hsa-miR-1306-3p hsa-miR-4313 hsa-miR-145-3p hsa-miR-140-3p hsa-miR-5688 hsa-miR-151b hsa-miR-454-3p hsa-miR-939-5p hsa-miR-4290 hsa-miR-520a-3p
hsa-miR-3133 hsa-miR-130b-3p hsa-miR-452-3p hsa-miR-708-3p hsa-miR-193b-3p hsa-miR-589-3p hsa-miR-3143 hsa-miR-6835-3p hsa-miR-4429 hsa-miR-877-3p hsa-miR-301b-3p hsa-miR-6884-5p hsa-miR-9-5p hsa-miR-3155a hsa-miR-3129-5p hsa-miR-342-3p hsa-miR-520e-3p hsa-miR-378f hsa-miR-494-3p hsa-miR-205-5p hsa-miR-1260b hsa-miR-185-3p hsa-miR-520d-5p hsa-miR-378b hsa-miR-302d-3p
hsa-miR-378i hsa-miR-582-3p hsa-miR-488-3p hsa-miR-204-3p hsa-miR-10b-3p hsa-miR-146b-5p hsa-miR-422a hsa-miR-7153-5p hsa-miR-758-3p hsa-miR-4306 hsa-miR-615-3p hsa-miR-505-3p hsa-miR-187-3p hsa-miR-378h hsa-miR-370-3p hsa-miR-25-3p hsa-miR-7-1-3p hsa-miR-214-5p hsa-miR-495-3p hsa-miR-224-5p hsa-miR-212-5p hsa-miR-483-3p hsa-miR-31-5p hsa-miR-1976 hsa-miR-2110
hsa-miR-18a-3p hsa-miR-7-2-3p hsa-miR-504-5p hsa-miR-4644 hsa-miR-302b-3p hsa-miR-371a-3p hsa-miR-668-3p hsa-miR-3139 hsa-miR-876-5p hsa-miR-769-3p hsa-miR-449a hsa-miR-3154 hsa-miR-338-3p hsa-miR-3153 hsa-miR-2116-3p hsa-miR-5195-3p hsa-miR-27b-3p hsa-miR-154-3p hsa-miR-22-3p hsa-miR-2114-3p hsa-miR-331-3p hsa-miR-200a-5p hsa-miR-1275 hsa-miR-3167 hsa-miR-335-3p
hsa-miR-218-1-3p hsa-miR-4259 hsa-miR-199b-5p hsa-miR-412-3p hsa-miR-4308 hsa-miR-487a-3p hsa-miR-526b-3p hsa-miR-1291 hsa-miR-449b-3p hsa-miR-10a-3p hsa-miR-635 hsa-miR-141-3p hsa-miR-3166 hsa-miR-302e hsa-miR-320b hsa-miR-27a-3p hsa-miR-330-3p hsa-miR-146a-3p hsa-miR-149-3p hsa-miR-381-3p hsa-miR-184 hsa-miR-34c-5p hsa-miR-302a-3p hsa-miR-1298-5p hsa-miR-378c
hsa-miR-219a-5p hsa-miR-491-3p hsa-miR-4326 hsa-miR-302c-3p hsa-miR-382-5p hsa-miR-373-3p hsa-miR-665 hsa-miR-513a-3p hsa-miR-328-3p hsa-miR-1914-3p hsa-miR-320c hsa-miR-138-2-3p hsa-miR-211-3p hsa-miR-151a-3p hsa-miR-181b-3p hsa-miR-551a hsa-miR-486-3p hsa-miR-34a-3p hsa-miR-103a-2-5p hsa-miR-424-5p hsa-miR-18b-5p hsa-miR-497-3p hsa-miR-3151-5p hsa-miR-3681-3p hsa-miR-485-3p
hsa-miR-20a-3p hsa-miR-873-5p hsa-miR-3184-3p hsa-miR-520c-3p hsa-miR-324-3p hsa-miR-205-3p hsa-miR-4735-5p hsa-miR-532-3p hsa-miR-510-5p hsa-miR-130a-3p hsa-miR-216a-3p hsa-miR-423-5p hsa-miR-2276-3p hsa-miR-2278 hsa-miR-520f-3p hsa-miR-378d hsa-miR-519d-3p hsa-miR-6866-3p hsa-miR-299-3p hsa-miR-378a-5p hsa-miR-520b-3p hsa-miR-375-3p hsa-miR-217-5p hsa-miR-4295 hsa-miR-378e
hsa-miR-320d hsa-miR-125b-5p hsa-miR-525-3p hsa-miR-4292 hsa-miR-744-3p hsa-miR-1260a hsa-miR-106b-3p hsa-miR-361-3p hsa-miR-1233-3p hsa-miR-6088 hsa-miR-199a-5p hsa-miR-300 hsa-miR-493-5p hsa-miR-1224-3p hsa-miR-339-5p hsa-miR-3666
